Organism: Homo sapiens
Source: DIANA-TarBase v9

Targets supported by HITS-CLIP (1):
SCD

Targets supported by PAR-CLIP (136):
ABCA2, ACTN4, AGO2, ANKRD17, AP2A1, APAF1, AQR, ARID1A, ARID5A, ARK2N, ATF7, ATP5F1A, BCL2L13, BTN3A1, CAPZA1, CARM1, CASP8, CDC23, CDK12, CDK16, CDK4, CDV3, CHAC1, CLUH, CMTM7,
COX6B1, CYP1B1, DCTN4, DENND4A, DHX35, DICER1, DYNC1LI1, ECT2, EEF2, EHD1, ENSG00000284292, EVA1B, FDFT1, FEM1B, GNA13, GOLGA1, GRAMD1A, GRIP2, GTF2H4, H1-4, H3C7, H4C14, H4C5, HASPIN, HNRNPDL,
IFI30, IGSF10, ILF3, IQGAP3, ITSN2, KANK1, KBTBD7, KHSRP, KIF3B, KIF5B, KSR2, LINC02693, LMNB2, LMTK1, LOC112694756, LPP, LTA4H, MAML1, MARCHF2, MCL1, MEF2D, MICB, MPHOSPH8, MT-ND1, MTMR12,
MTRNR2L1, MUC5B, N4BP2L2, NCAPD2, NCEH1, NFKBIL1, NSD1, NUDT19, NUP155, PACRGL, PANK3, PEDS1, PELO, PFKL, PGGHG, PIK3CD, POLR2D, POU2AF1, PPP1R15B, PPRC1, PRPF8, RANBP6, RBM27, RBM38, REXO1,
RIMBP2, RPN1, RPS20, SCAF1, SCYL2, SEMA3A, SEPTIN9, SF3B2, SHPK, SLC12A6, SLC25A46, SLC7A14, SLC7A7, SPIN1, SREK1IP1, SRRM1, SRSF11, STEAP2, STK4, TCF3, TET3, TGIF2, TMEM259, TNPO2, TRIM28,
TRIM44, TUBA1B, U2AF2, VASH2, VCF1, XRCC6, YTHDF3, ZBTB11, ZNF391, ZNF438, ZNF518A

microRNA: hsa-miR-1268a
